Organism: Bos taurus
Source: Gene Ontology annotations
Aspect: biological process
Evidence codes: IEA electronic annotation

Genes annotated directly (1):
- RSPH6A (radial spoke head 6 homolog A): involved in, IEA

GO term: manchette disassembly
The disaggregation of a manchette into its constituent components.
Identifier: GO:1905199
Parent terms: is a cellular component disassembly; part of spermatid development
